cholesterol storage
Rattus norvegicus, Gene Ontology annotations

The accumulation and maintenance in cells or tissues of cholesterol, cholest-5-en-3 beta-ol, the principal sterol of vertebrates and the precursor of many steroids, including bile acids and steroid hormones.

Identifier: GO:0010878
Parent terms: is a lipid storage
Child terms with annotated genes: cholesterol transport involved in cholesterol storage (1)
Aspect: biological process
Evidence codes: ISO sequence orthology

Genes annotated directly (1):
- Soat1 (sterol O-acyltransferase 1): involved in, ISO

Genes annotated directly: acts upstream of or within, ISO (4):
- Lipa (lipase A, lysosomal acid type)
- Npc1 (NPC intracellular cholesterol transporter 1)
- Npc2 (NPC intracellular cholesterol transporter 2)
- Soat2 (sterol O-acyltransferase 2)

Further genes annotated to more specific terms (1):
Stard4
